Organism: Caenorhabditis elegans
Source: WormBase phenotype annotations

Genes whose perturbation gives this phenotype (10):
- cuti-1 (Protein cuti-1): (RNAi) WBPaper00033062
- F29B9.5 (Thioredoxin domain-containing protein): (RNAi) WBPaper00005337
- hog-1 (HintN domain-containing protein): (RNAi) WBPaper00026841
- let-502 (Rho-associated protein kinase let-502): (allele) WBPaper00002726
- nhr-23 (Nuclear hormone receptor family member nhr-23): (RNAi) WBPaper00003081
- nhr-25 (Nuclear hormone receptor family member nhr-25): (RNAi) WBPaper00024664
- ptr-17 (SSD domain-containing protein): (RNAi) WBPaper00026841
- qua-1 (Protein qua-1): (RNAi) WBPaper00026841
- ubc-9 (SUMO-conjugating enzyme UBC9): (RNAi) WBPaper00005337
- wrt-4 (Warthog protein 4 N-product): (RNAi) WBPaper00026841

Phenotype: branched adult alae
The small linear ridges running along the lateral lines of the cuticle of adults are branched as opposed to having an unbiforcated arrangement, lengthwise along the body (Wormatlas).
Identifier: WBPhenotype:0000079
Parent terms: is a alae morphology variant
